neuron fate determination (GO:0048664)
Mus musculus, miEAA, GO Annotations indirect mature

microRNAs (42):
mmu-miR-340-5p mmu-miR-133a-3p mmu-miR-344e-3p mmu-miR-680 mmu-miR-362-3p mmu-miR-882 mmu-miR-98-5p mmu-miR-200a-3p mmu-miR-203-5p mmu-miR-672-3p mmu-miR-1958 mmu-miR-466q mmu-miR-3473a mmu-miR-466f-3p mmu-miR-741-3p mmu-miR-466i-3p mmu-miR-330-5p mmu-miR-410-3p mmu-miR-181a-5p mmu-miR-124-3p mmu-miR-690 mmu-miR-1943-5p mmu-miR-374b-5p mmu-miR-669f-3p mmu-miR-377-3p
mmu-miR-329-3p mmu-miR-344d-3p mmu-miR-369-3p mmu-miR-146a-5p mmu-miR-9-5p mmu-miR-1a-3p mmu-miR-19b-3p mmu-miR-669c-3p mmu-miR-185-5p mmu-miR-758-3p mmu-miR-695 mmu-miR-466l-3p mmu-miR-324-3p mmu-miR-434-3p mmu-miR-301b-3p mmu-miR-467f mmu-miR-148a-3p
